Organism: Canis lupus familiaris
Source: Gene Ontology annotations
Aspect: biological process
Evidence codes: IEA electronic annotation

Genes annotated directly (1):
- SQSTM1 (sequestosome 1): involved in, IEA

Further genes annotated to more specific terms (131):
- OGT (O-linked N-acetylglucosamine (GlcNAc) transferase)
- BIRC7 (baculoviral IAP repeat containing 7)
- PDGFB (platelet derived growth factor subunit B)
- VPS28 (VPS28 subunit of ESCRT-I)
- SENP2 (SUMO specific peptidase 2)
- FGF1 (fibroblast growth factor 1)
- XIAP (X-linked inhibitor of apoptosis)
- GSK3B (glycogen synthase kinase 3 beta)
- RPS3 (ribosomal protein S3)
- ISG15 (ISG15 ubiquitin like modifier)
- HSPB1 (heat shock protein family B (small) member 1)
- UBA2 (ubiquitin like modifier activating enzyme 2)
- TTC36 (tetratricopeptide repeat domain 36)
- GNL3L (G protein nucleolar 3 like)
- NDFIP2 (Nedd4 family interacting protein 2)
- BAG2 (BAG cochaperone 2)
- GABARAP (GABA type A receptor-associated protein)
- FANCI (FA complementation group I)
- KLHL40 (kelch like family member 40)
- ARNT (aryl hydrocarbon receptor nuclear translocator)
- CDK5RAP3 (CDK5 regulatory subunit associated protein 3)
- LOC119868036 (ubiquitin-conjugating enzyme E2 variant 2)
- PRKN (parkin RBR E3 ubiquitin protein ligase)
- DCUN1D4 (defective in cullin neddylation 1 domain containing 4)
- PLAA (phospholipase A2 activating protein)
- N4BP1 (NEDD4 binding protein 1)
- PRICKLE1 (prickle planar cell polarity protein 1)
- WNK1 (WNK lysine deficient protein kinase 1)
- FRY (FRY microtubule binding protein)
- U2AF2 (U2 small nuclear RNA auxiliary factor 2)
- EPAS1 (endothelial PAS domain protein 1)
- WFS1 (wolframin ER transmembrane glycoprotein)
- VCP (valosin containing protein)
- MTBP (MDM2 binding protein)
- NOD2 (nucleotide binding oligomerization domain containing 2)
- P3H1 (prolyl 3-hydroxylase 1)
- PRKDC (protein kinase, DNA-activated, catalytic subunit)
- RWDD3 (RWD domain containing 3)
- NXN (nucleoredoxin)
- LRRK2 (leucine rich repeat kinase 2)
- LEP (leptin)
- ERRFI1 (ERBB receptor feedback inhibitor 1)
- TCF25 (transcription factor 25)
- PRKCG (protein kinase C gamma)
- A0A8I3P8I3
- DCUN1D1 (defective in cullin neddylation 1 domain containing 1)
- LOC119877539 (ubiquitin-conjugating enzyme E2 N)
- BIRC3 (baculoviral IAP repeat containing 3)
- UBE2V1 (ubiquitin conjugating enzyme E2 V1)
- HIF1A (hypoxia inducible factor 1 subunit alpha)
- GSK3A (glycogen synthase kinase 3 alpha)
- SH3RF2 (SH3 domain containing ring finger 2)
- TRIM21 (tripartite motif containing 21)
- UBB (ubiquitin B)
- FBXO33 (F-box protein 33)
- CDK1 (cyclin dependent kinase 1)
- AXIN1 (axin 1)
- HSPA5 (heat shock protein family A (Hsp70) member 5)
- GPS2 (G protein pathway suppressor 2)
- UBE2D1 (ubiquitin conjugating enzyme E2 D1)
- KCTD10 (potassium channel tetramerization domain containing 10)
- MTA1 (metastasis associated 1)
- FBXO4 (F-box protein 4)
- MARCHF7 (membrane associated ring-CH-type finger 7)
- ADGRB1 (adhesion G protein-coupled receptor B1)
- TSPO (translocator protein)
- UBE3A (ubiquitin protein ligase E3A)
- TRIB2 (tribbles pseudokinase 2)
- DCUN1D5 (defective in cullin neddylation 1 domain containing 5)
- TBC1D7 (TBC1 domain family member 7)
- PINK1 (PTEN induced kinase 1)
- THPO (thrombopoietin)
- PTPN22 (protein tyrosine phosphatase non-receptor type 22)
- DNAJA1 (DnaJ heat shock protein family (Hsp40) member A1)
- FXYD1 (FXYD domain containing ion transport regulator 1)
- PHF23 (PHD finger protein 23)
- FANCM (FA complementation group M)
- SPRTN (SprT-like N-terminal domain)
- RAC1 (Rac family small GTPase 1)
- PRKCE (protein kinase C epsilon)
- DCUN1D3 (defective in cullin neddylation 1 domain containing 3)
- USP4 (ubiquitin specific peptidase 4)
- RELA (RELA proto-oncogene, NF-kB subunit)
- BCL10 (BCL10 immune signaling adaptor)
- GTPBP4 (GTP binding protein 4)
- NDFIP1 (Nedd4 family interacting protein 1)
- DAXX (death domain associated protein)
- INAVA (innate immunity activator)
- PSMD10 (proteasome 26S subunit, non-ATPase 10)
- BIRC2 (baculoviral IAP repeat containing 2)
- MINAR1 (membrane integral NOTCH2 associated receptor 1)
- NOP53 (NOP53 ribosome biogenesis factor)
- HDAC8 (histone deacetylase 8)
- HDAC3 (histone deacetylase 3)
- FSCB (fibrous sheath CABYR binding protein)
- MYCBP2 (MYC binding protein 2)
- STUB1 (STIP1 homology and U-box containing protein 1)
- COMMD1 (copper metabolism domain containing 1)
- RHOA (ras homolog family member A)
- CRY1 (cryptochrome circadian regulator 1)
- UBXN1 (UBX domain protein 1)
- TRIM44 (tripartite motif containing 44)
- CEP78 (centrosomal protein 78)
- SVBP (small vasohibin binding protein)
- CAV1 (caveolin 1)
- HSP90AA1 (heat shock protein 90 alpha family class A member 1)
- ANGPT1 (angiopoietin 1)
- AIDA (axin interactor, dorsalization associated)
- CAMLG (calcium modulating ligand)
- A0A8I3RYX2
- GNL3 (G protein nucleolar 3)
- FLCN (folliculin)
- PAXIP1 (PAX interacting protein 1)
- SPSB4 (splA/ryanodine receptor domain and SOCS box containing 4)
- FAM107A (family with sequence similarity 107 member A)
- PEF1 (penta-EF-hand domain containing 1)
- CTNNB1 (catenin beta 1)
- SPOPL (speckle type BTB/POZ protein like)
- RAPGEF2 (Rap guanine nucleotide exchange factor 2)
- VEGFA (vascular endothelial growth factor A)
- BAG5 (BAG cochaperone 5)
- STK33 (serine/threonine kinase 33)
- ITCH (itchy E3 ubiquitin protein ligase)
- HUWE1 (HECT, UBA and WWE domain containing E3 ubiquitin protein ligase 1)
- OTUD4 (OTU deubiquitinase 4)
- CRTAP (cartilage associated protein)
- SPHK1 (sphingosine kinase 1)
- FBXW7 (F-box and WD repeat domain containing 7)
- EGR1 (early growth response 1)
- TRIB3 (tribbles pseudokinase 3)
- TANK (TRAF family member associated NFKB activator)

GO term: regulation of protein modification process
Any process that modulates the frequency, rate or extent of the covalent alteration of one or more amino acid residues within a protein.
Identifier: GO:0031399
Parent terms: is a regulation of protein metabolic process
Regulates: regulates protein modification process
Child terms with annotated genes: regulation of protein phosphorylation (13); regulation of protein glutathionylation (1); negative regulation of protein modification process (51); positive regulation of protein modification process (74); regulation of protein deacetylation (1); regulation of post-translational protein modification (116)
